Organism: Canis lupus familiaris
Source: Gene Ontology annotations
Aspect: biological process
Evidence codes: IEA electronic annotation; ISS sequence or structural similarity

Genes annotated directly (1):
- RAB11A (RAB11A, member RAS oncogene family): involved in, ISS; IEA

Genes annotated directly: involved in, IEA (6):
- DNAJC13 (DnaJ heat shock protein family (Hsp40) member C13)
- INPP5F (inositol polyphosphate-5-phosphatase F)
- PLA2G3 (phospholipase A2 group III)
- POPDC1 (popeye domain cAMP effector 1)
- RAB11FIP3 (RAB11 family interacting protein 3)
- SH3TC2 (SH3 domain and tetratricopeptide repeats 2)

Further genes annotated to more specific terms (10):
- GRIPAP1 (GRIP1 associated protein 1)
- ACTN2 (actinin alpha 2)
- ARHGAP1 (Rho GTPase activating protein 1)
- SORL1 (sortilin related receptor 1)
- PLA2G4E (phospholipase A2 group IVE)
- AKAP5 (A-kinase anchoring protein 5)
- EIPR1 (EARP complex and GARP complex interacting protein 1)
- ARHGAP8 (Rho GTPase activating protein 8)
- ARHGAP44 (Rho GTPase activating protein 44)
- EHD1 (EH domain containing 1)

GO term: regulation of endocytic recycling
Any process that modulates the frequency, rate or extent of endocytic recycling.
Identifier: GO:2001135
Parent terms: is a regulation of intracellular transport; is a regulation of vesicle-mediated transport
Regulates: regulates endocytic recycling
Child terms with annotated genes: regulation of endosome to plasma membrane protein transport (3); negative regulation of endocytic recycling (2); positive regulation of endocytic recycling (6)
